Gene set: cd68
Organism: Homo sapiens
Source: Harmonizome dataset GeneRIF Biological Term Annotations
Set type: biological term
Association: gene-biological term associations from literature-supported statements describing functions of genes
Measurement: association by literature curation
CD68 molecule. This gene encodes a 110-kD transmembrane glycoprotein that is highly expressed by human monocytes and tissue macrophages. It is a member of the lysosomal/endosomal-associated membrane glycoprotein (LAMP) family. The protein primarily localizes to lysosomes and endosomes with a smaller fraction circulating to the cell surface. It is a type I integral membrane protein with a heavily glycosylated extracellular domain and binds to tissue- and organ-specific lectins or selectins. The protein is also a member of the scavenger receptor family. Scavenger receptors typically function to clear cellular debris, promote phagocytosis, and mediate the recruitment and activation of macrophages. Alternative splicing results in multiple transcripts encoding different isoforms. [provided by RefSeq, Jul 2008] (NCBI Entrez Gene Database, 968)

Genes (35):
CCL2, CCR2, CCR7, CD163, CD1A, CD3E, CD68, CDH5, CSF1R, CXCL13, CXCR5, EBAG9, F3, ICAM1, IDH1, IDO1, IL2RA, INHA, IRF4, ITGAM, KITLG, MAPT, MKI67, MMP3, MRC1,
PDCD1, PLAT, POLR2A, PSMB1, SERPINE1, SGPL1, TGM2, THBD, TNF, UCHL1
